Organism: Homo sapiens
Source: GeneSigDB
Tissue: Endometrial
Study organism: Human
Platform: affy_U133Plus2
Source paper: PMID 16322341, Table21

Genes (63):
ACADL ACSL3 AKAP1 AL353715.1 ALCAM ALDH1A2 AP1M2 AP1S2 AR ARHGAP26 ATG7 BCAT1 CD2AP CD47 CDCP1 CDK1 CFTR CXADR CXCL1 CXCL5 CYBA EHF ELF3 FGFR3 GAS7
GCH1 GRIA2 HCLS1 HDAC9 HES1 HIPK2 HLA-DMB HOXA5 HOXB7 HP IER3 ITGA8 KLF5 KRT18 KRT19 KRT8 LYPLA1 MAD2L1 MET MSX2 MUC1 NHERF1 NR4A1 PAK5 PDLIM1
PGK1 PRKAR2B PTPRF REN RIPK2 SCNN1A SCNN1G SLC12A2 SLPI STRA13 TAX1BP1 THBD TPD52L1

Signature: Endometrial_Gielen05_69genes
Table 2 Genes differentially expressed between the tamoxifen and control groups and assigned to the generated networks All other genes can be found on our website www2.eur.nl/fgg//rede/gielen.
